Disease: congenital myasthenic syndrome 7
Species: Homo sapiens
Database: GenCC gene-disease validity submissions
Identifier: MONDO:0014468

Genes (1):
- SYT2 (synaptotagmin 2): moderate (autosomal dominant, Ambry Genetics); moderate (autosomal dominant, ClinGen) PMID:17192432 PMID:25192047; strong (autosomal dominant, Genomics England PanelApp); strong (autosomal dominant, Labcorp Genetics (formerly Invitae)) PMID:308308 PMID:17192432; 2 more
